# PMC4467679-12967 2015 546 MOESM2 ESM.csv--SRPK1 SRPK1

Organism: Homo sapiens
Source: Enrichr library Rummagene kinases
Set type: gene sets mined from supplementary tables of open-access papers
Resource: https://rummagene.com/

Genes (14):
CLSTN1, COPS8, GBP1, GBP2, GBP3, GSTM4, MAZ, MMP7, ONECUT1, PIK3R2, SIN3B, SLA, SYT7, TAF2

Study: PMC4467679
